Disease: Lung Agenesis
Species: Rattus norvegicus
Database: Rat Genome Database disease ontology annotations
Identifier: DOID:9000096
Synonyms: congenital lung agenesis; primary pulmonary hypoplasia; pulmonary agenesis; pulmonary hypoplasia; unilateral lobar pulmonary agenesis; unilateral lung agenesis
Parent terms: is a lung disease; is a Multiple Abnormalities
Child terms with annotated genes: tetraamelia syndrome 2 (1)
Evidence codes: IEP expression pattern; ISO sequence orthology

Genes annotated directly (24):
- Aars2 (alanyl-tRNA synthetase 2, mitochondrial): ISO from ClinVar PMID:21549344
- Actn2 (actinin alpha 2): ISO from ClinVar PMID:28492532
- Ago4 (argonaute RISC component 4): ISO from ClinVar PMID:25741868
- Arid1b (AT-rich interaction domain 1B): ISO from ClinVar PMID:25741868
- Asxl1 (ASXL transcriptional regulator 1): ISO from ClinVar PMID:25741868
- Cdan1 (codanin 1): ISO from ClinVar PMID:25741868
- Cdk5rap3 (CDK5 regulatory subunit associated protein 3): ISO from ClinVar PMID:25741868
- Efnb2 (ephrin B2): ISO from CTD PMID:30106123
- Eya1 (EYA transcriptional coactivator and phosphatase 1): IEP PMID:24528972
- Fbn1 (fibrillin 1): ISO from ClinVar PMID:11875032
- Flnb (filamin B): ISO from ClinVar PMID:16752402
- Mir200a (microRNA 200a): ISO from CTD PMID:33048239
- Mir200c (microRNA 200c): ISO from CTD PMID:33048239
- Mir429 (microRNA 429): ISO from CTD PMID:33048239
- Mks1 (MKS transition zone complex subunit 1): ISO from ClinVar PMID:16415886
- Myod1 (myogenic differentiation 1): ISO from ClinVar PMID:25741868
- Nkx2-5 (NK2 homeobox 5): ISO from ClinVar PMID:28492532
- Nlrp3 (NLR family, pyrin domain containing 3): ISO from ClinVar PMID:25741868
- Rit1 (Ras-like without CAAX 1): ISO from ClinVar PMID:25049390
- Setd2 (SET domain containing 2, histone lysine methyltransferase): ISO from ClinVar PMID:25741868
- Six1 (SIX homeobox 1): IEP PMID:24528972; ISO PMID:21385574; ISO PMID:24528972
- Tbx4 (T-box transcription factor 4): ISO from ClinVar PMID:25741868
- Tp63 (tumor protein p63): ISO from ClinVar PMID:25741868
- Xiap (X-linked inhibitor of apoptosis): ISO from ClinVar PMID:19398375

Genes annotated directly: ISO from ClinVar (5):
- Col2a1 (collagen type II alpha 1 chain)
- Myrf (myelin regulatory factor)
- Wnt4 (Wnt family member 4)
- Cacna1c (calcium voltage-gated channel subunit alpha1 C)
- Tbx1 (T-box transcription factor 1)

Further genes annotated to more specific terms (1):
Rspo2
